Relations of Homo sapiens TTC39B in MSigDB transcription factor motif sets, through Pathway Commons

TTC39B has its expression controlled by CEBPA; CEBPB; HLF; NF1; ZEB1.